Disease: xeroderma pigmentosum group F
Species: Mus musculus
Database: Rat Genome Database disease ontology annotations
Description: A xeroderma pigmentosum characterized by milder symptoms and later onset of skin cancer that has material basis in homozygous or compound heterozygous mutation in the ERCC4 gene on chromosome 16p13.
Identifier: DOID:0110848
Synonyms: Xeroderma Pigmentosum, Complementation Group F; xeroderma pigmentosum, type F; xeroderma pigmentosum, type F/Cockayne syndrome; xeroderma pigmentosum VI; XP6; XPF
Parent terms: is a xeroderma pigmentosum
Evidence codes: IAGP association of genotype and phenotype; ISO sequence orthology

Genes annotated directly (1):
- Ercc4 (excision repair cross-complementing rodent repair deficiency, complementation group 4): IAGP from MouseDO; ISO from CTD; ISO from OMIM; 1 more
